# PMC7193283 F5

Organism: Homo sapiens
Source: Enrichr library PFOCR Pathways 2023
Set type: genes read from a pathway figure of a published paper
Resource: https://pfocr.wikipathways.org/

Genes (11):
- ATF6 (activating transcription factor 6)
- CAMP (cathelicidin antimicrobial peptide)
- CD36 (CD36 molecule (CD36 blood group))
- CIDEC (cell death inducing DFFA like effector c)
- COL1A1 (collagen type I alpha 1 chain)
- FAS (Fas cell surface death receptor)
- PLIN1 (perilipin 1)
- PPARA (peroxisome proliferator activated receptor alpha)
- SIRT1 (sirtuin 1)
- STAT3 (signal transducer and activator of transcription 3)
- TLR4 (toll like receptor 4)

Study: PMC7193283
